# chromosome condensation

Organism: Nakaseomyces glabratus CBS 138
Source: Gene Ontology annotations
Aspect: biological process
Evidence codes: IEA electronic annotation

The progressive compaction of dispersed interphase chromatin into threadlike chromosomes prior to mitotic or meiotic nuclear division, or during apoptosis, in eukaryotic cells.

Genes annotated directly (1):
- CAGL0C03135g: acts upstream of or within, IEA

Further genes annotated to more specific terms (3):
CAGL0G09889g, CAGL0K11440g, TOP2

Identifier: GO:0030261
Synonyms: eukaryotic chromosome condensation; nuclear chromosome condensation
Parent terms: is a chromosome organization
Child terms with annotated genes: mitotic chromosome condensation (3)
